Organism: Homo sapiens
Source: miEAA, NPInter mature

microRNAs (1):
hsa-miR-129-5p

microRNA set: NONHSAG005240
